Hypertensive disease
Homo sapiens, DisGeNET, curated associations

UMLS: C0020538
Class: Disease or Syndrome

Associated genes (190):
- APOA1: score 0.70; CTD; 1 papers
- APOE: score 0.70; CTD; 2 papers
- ATP2B1 (ATPase plasma membrane Ca2+ transporting 1): score 0.70; CTD; 1 papers
- NR3C1: score 0.70; CTD; 2 papers
- HSD11B2: score 0.70; CTD; 4 papers
- MMP2: score 0.70; CTD; 1 papers
- NOS3: score 0.70; CTD; 5 papers
- PPARG: score 0.70; CTD; 3 papers
- ECE1: score 0.63; CTD; 1 papers
- GJA1: score 0.61; CTD; 1 papers
- ADD1: score 0.60; CTD; 2 papers
- ADRB1: score 0.60; CTD; 2 papers
- AGT: score 0.60; CTD; 77 papers
- AGTR1: score 0.60; CTD; 4 papers
- AGTR2: score 0.60; CTD; 1 papers
- AVP (arginine vasopressin): score 0.60; CTD; 5 papers
- CAT: score 0.60; CTD; 4 papers
- CAV1: score 0.60; CTD; 1 papers
- CD36: score 0.60; CTD; 1 papers
- CRP: score 0.60; CTD; 4 papers
- CYBA (cytochrome b-245 alpha chain): score 0.60; CTD; 3 papers
- CYBB: score 0.60; CTD; 4 papers
- ACE: score 0.60; CTD; 3 papers
- EDN1: score 0.60; CTD; 14 papers
- EDNRA: score 0.60; CTD; 1 papers
- HIF1A: score 0.60; CTD; 1 papers
- HMOX1: score 0.60; CTD; 3 papers
- IGF1: score 0.60; CTD; 2 papers
- IL1B: score 0.60; CTD; 3 papers
- KLK1: score 0.60; CTD; 1 papers
- LEP: score 0.60; CTD; 4 papers
- MMP9: score 0.60; CTD; 1 papers
- NOS2: score 0.60; CTD; 3 papers
- NPPA: score 0.60; CTD; 7 papers
- NPPB: score 0.60; CTD; 3 papers
- NPR1: score 0.60; CTD; 1 papers
- SERPINE1: score 0.60; CTD; 2 papers
- PTGS2: score 0.60; CTD; 4 papers
- REN: score 0.60; CTD; 17 papers
- RGS2: score 0.60; CTD; 1 papers
- CCL2: score 0.60; CTD; 2 papers
- TGFB1 (transforming growth factor beta 1): score 0.60; CTD; 2 papers
- TNF: score 0.60; CTD; 4 papers
- NOX4: score 0.60; CTD; 2 papers
- ACE2: score 0.60; CTD; 4 papers
- UCP2: score 0.59; CTD; 1 papers
- VWF: score 0.59; CTD; 3 papers
- TH: score 0.58; CTD; 1 papers
- UTS2: score 0.58; CTD; 1 papers
- BDKRB2 (bradykinin receptor B2): score 0.57; CTD; 1 papers
- HP: score 0.57; CTD; 1 papers
- INS: score 0.57; CTD; 2 papers
- PPARA: score 0.57; CTD; 2 papers
- ATP1A1: score 0.56; CTD; 1 papers
- GLP1R: score 0.56; CTD; 1 papers
- SOD1: score 0.56; CTD; 2 papers
- GRK2: score 0.55; CTD; 1 papers
- AQP1: score 0.55; CTD; 1 papers
- AR: score 0.55; CTD; 1 papers
- GJA5: score 0.55; CTD; 1 papers
- KCNMB1: score 0.55; CTD; 1 papers
- SLC12A2: score 0.55; CTD; 1 papers
- SOD2: score 0.55; CTD; 3 papers
- SOD3: score 0.55; CTD; 2 papers
- TRH: score 0.55; CTD; 1 papers
- RGS5: score 0.55; CTD; 1 papers
- MTOR: score 0.54; CTD; 1 papers
- OLR1: score 0.54; CTD; 1 papers
- TIMP1 (TIMP metallopeptidase inhibitor 1): score 0.54; CTD; 1 papers
- VCAM1: score 0.54; CTD; 2 papers
- BCL2: score 0.53; CTD; 1 papers
- ADRA2A: score 0.52; CTD; 1 papers
- GPX1: score 0.52; CTD; 1 papers
- FOS (Fos proto-oncogene, AP-1 transcription factor subunit): score 0.51; CTD; 2 papers
- GSK3B: score 0.51; CTD; 1 papers
- JUN: score 0.51; CTD; 1 papers
- RELA: score 0.51; CTD; 2 papers
- GAL (galanin and GMAP prepropeptide): score 0.51; CTD; 1 papers
- ADCY5: score 0.50; CTD; 1 papers
- ANXA1: score 0.50; CTD; 1 papers
- ATP1A2: score 0.50; CTD; 2 papers
- ELN (elastin): score 0.50; CTD; 1 papers
- IKBKB: score 0.50; CTD; 1 papers
- OXT: score 0.50; CTD; 2 papers
- PRKCD: score 0.50; CTD; 1 papers
- SCNN1B: score 0.50; CTD; 3 papers
- SCNN1G (sodium channel epithelial 1 subunit gamma): score 0.50; CTD; 1 papers
- UMOD: score 0.50; CTD; 1 papers
- NHERF2: score 0.50; CTD; 1 papers
- HRH3: score 0.50; CTD; 1 papers
- WNK1: score 0.50; CTD; 1 papers
- WNK4: score 0.50; CTD; 1 papers
- SCNN1A: score 0.48; CTD; 2 papers
- TP53: score 0.47; CTD; 1 papers
- GNAS: score 0.46; CTD; 1 papers
- GUCY1A1: score 0.43; CTD; 1 papers
- CBS: score 0.42; CTD; 1 papers
- FN1: score 0.42; CTD; 2 papers
- GCH1: score 0.42; CTD; 1 papers
- COL3A1: score 0.41; CTD; 1 papers
- ALB: score 0.40; CTD; 1 papers
- CALCA: score 0.40; CTD; 2 papers
- COL1A1 (collagen type I alpha 1 chain): score 0.40; CTD; 1 papers
- CYP1A1: score 0.40; CTD; 2 papers
- EPO: score 0.40; CTD; 2 papers
- F12: score 0.40; CTD; 1 papers
- GNB3 (G protein subunit beta 3): score 0.40; CTD; 2 papers
- GSTT1: score 0.40; CTD; 1 papers
- IL6: score 0.40; CTD; 3 papers
- KNG1: score 0.40; CTD; 1 papers
- LEPR: score 0.40; CTD; 1 papers
- LPL: score 0.40; CTD; 1 papers
- POMC: score 0.40; CTD; 68 papers
- PTH: score 0.40; CTD; 1 papers
- SLC12A3 (solute carrier family 12 member 3): score 0.40; CTD; 1 papers
- TLR4: score 0.40; CTD; 1 papers
- VDR: score 0.40; CTD; 1 papers
- ADIPOQ: score 0.40; CTD; 1 papers
- NEDD4L: score 0.40; CTD; 2 papers
- STK39: score 0.40; CTD; 1 papers
- GCG: score 0.39; CTD; 1 papers
- HSD11B1: score 0.38; CTD; 3 papers
- PLAT: score 0.38; CTD; 1 papers
- ICAM1: score 0.37; CTD; 2 papers
- SELP (selectin P): score 0.37; CTD; 1 papers
- AHR: score 0.36; CTD; 1 papers
- CCN2: score 0.36; CTD; 1 papers
- DRD2: score 0.36; CTD; 1 papers
- SLC6A2: score 0.36; CTD; 1 papers
- PLG: score 0.35; CTD; 1 papers
- NCF1: score 0.35; CTD; 3 papers
- CXCR2: score 0.34; CTD; 1 papers
- INPPL1 (inositol polyphosphate phosphatase like 1): score 0.34; CTD; 1 papers
- TRPC3: score 0.34; CTD; 1 papers
- OXSR1: score 0.34; CTD; 1 papers
- CACNA1C: score 0.33; CTD; 1 papers
- CETP: score 0.33; CTD; 1 papers
- CLCNKA: score 0.33; CTD; 1 papers
- CMA1: score 0.33; CTD; 1 papers
- GJA4: score 0.33; CTD; 1 papers
- PTPN1: score 0.33; CTD; 1 papers
- TGM2: score 0.33; CTD; 1 papers
- ERAP1: score 0.33; CTD; 1 papers
- ORAI1: score 0.33; CTD; 1 papers
- ALAD: score 0.32; CTD; 1 papers
- ALOX15: score 0.32; CTD; 1 papers
- CRHR2: score 0.32; CTD; 1 papers
- DUSP5: score 0.32; CTD; 1 papers
- GCLC: score 0.32; CTD; 1 papers
- GSTP1: score 0.32; CTD; 1 papers
- HTR2B: score 0.32; CTD; 1 papers
- PTEN: score 0.32; CTD; 1 papers
- STIM1: score 0.32; CTD; 1 papers
- TACR1: score 0.32; CTD; 1 papers
- AOC3: score 0.32; CTD; 1 papers
- VAV3: score 0.32; CTD; 1 papers
- SLC6A18: score 0.32; CTD; 1 papers
- AOC1: score 0.31; CTD; 1 papers
- ATP2B3: score 0.31; CTD; 1 papers
- F11 (coagulation factor XI): score 0.31; CTD; 1 papers
- KCNJ1: score 0.31; CTD; 1 papers
- STK11 (serine/threonine kinase 11): score 0.31; CTD; 1 papers
- TRPC5: score 0.31; CTD; 1 papers
- UCN: score 0.31; CTD; 1 papers
- IER3: score 0.31; CTD; 1 papers
- ATOX1: score 0.30; CTD; 1 papers
- FXYD2: score 0.30; CTD; 1 papers
- CACNA2D1 (calcium voltage-gated channel auxiliary subunit alpha2delta 1): score 0.30; CTD; 1 papers
- EDN3: score 0.30; CTD; 1 papers
- GNRH1: score 0.30; CTD; 1 papers
- GP1BA: score 0.30; CTD; 1 papers
- CXCL2: score 0.30; CTD; 1 papers
- GSTT2: score 0.30; CTD; 1 papers
- LHB (luteinizing hormone subunit beta): score 0.30; CTD; 1 papers
- LTF: score 0.30; CTD; 1 papers
- MC2R: score 0.30; CTD; 1 papers
- MDH1: score 0.30; CTD; 1 papers
- ABCC1: score 0.30; CTD; 1 papers
- MYD88: score 0.30; CTD; 1 papers
- PPBP: score 0.30; CTD; 2 papers
- PROC: score 0.30; CTD; 1 papers
- RPS6KB1: score 0.30; CTD; 1 papers
- TPM1 (tropomyosin 1): score 0.30; CTD; 1 papers
- ITM2B: score 0.30; CTD; 1 papers
- GJC1: score 0.30; CTD; 1 papers
- RALBP1: score 0.30; CTD; 1 papers
- NPTN: score 0.30; CTD; 1 papers
- CELA2A (chymotrypsin like elastase 2A): score 0.30; CTD; 1 papers
- REG3G: score 0.30; CTD; 1 papers
- GSTA5: score 0.30; CTD; 1 papers
